Gene list: PMC9246109-pbio.3001682.s004.xlsx-deseq TypeIIvsMorula dn-Type II Arrested Versus Morula Down-Regulated
Species: Homo sapiens
Database: Enrichr library Rummagene signatures
Study: PMC9246109
Set type: gene sets mined from supplementary tables of open-access papers
Resource: https://rummagene.com/

Labelled down (1258):
ATPSCKMT, OCEL1, ABRAXAS1, TSPO, SOX10, SSX3, FAM246A, EMP2, DNAJB2, SLC16A8, PANK2, COX6B1, UBE2E1, TOMM70, PRIM1, HDGFL2, MAP3K8, MIEN1, MAN1A2, EXOSC1, PTGES2, RNASE10, KCNK6, SPATA25, VPS26B,
PPAT, NUCKS1, SLA2, POGK, MAPK1, TPT1, PPP2R5D, ERN2, GRAPL, H4C16, ZMAT2, H4C9, H2BW1, ANKRD55, PWWP2A, CBX4, MRPS21, TUBB3, SURF1, ENOX2, TMEM167A, LAMA1, SLC6A8, HNRNPAB, CT47A10,
MIOS, COX7B, ATP5PO, LARP1B, MSRB3, PRKX, SNAP29, TSPAN3, NME2P1, TMEM101, SMIM10L2A, DHX36, GPATCH4, TRIM28, VKORC1L1, SMIM20, ITGB3BP, ACTG1, CAMLG, ITGB7, H4C11, YWHAH, SLC35G5, TMEM165, RBM26,
BLOC1S4, SOX3, AIDA, CHMP4B, NETO2, PDSS1, H4C6, HNRNPDL, H4C1, TGFB2, FOXS1, SAMD5, MTDH, SLC20A2, COQ4, PHYHD1, RBBP8NL, COLEC12, HPCA, TOMM7, PPM1N, LRRC37A, GNAQ, PFDN5, GSC2,
LRRC37A2, MTCL1, NUDT16L1, ACSL3, PRRG3, NTSR1, SLC25A5, TMBIM4, KLHL27, PHF20L1, DDR1, PIGH, GAL3ST1, AKAP17A, MICOS13, COL6A1, GALNT1, TRPM2, H2AC20, CYRIB, FAM241A, SMIM10L2B, P4HA2, ZFAND5, METTL22,
PMEPA1, HSPE1, IL6ST, ARR3, MAGEE1, UBE3A, MKKS, SEC63, DLAT, GGCX, RYK, BOLA3, PNKP, FOXC1, TMEM186, ZBTB24, AMIGO2, CEBPB, SLC16A2, MTCH1, ISY1, MANEAL, SRSF11, NDUFAF2, BAMBI,
TMEM200C, LIAS, DNAJC15, SULT1A3, UCN, PITPNA, APPL1, SNAPIN, NSRP1, CDC73, SSX9P, MTERF1, ENC1, PPP3CA, KCNJ15, MAZ, TMEM74B, PARP2, PPP2CB, SAA4, TTC39B, SDAD1, WNT7B, GXYLT2, ZNF628,
RPS6KA3, MTIF3, H3C14, GNG10, ZNF670, BAIAP2L2, NDUFS5, H4C14, TCEA1, RHCE, MFF, ERCC8, ARL4A, YARS1, CTAG1A, TCF12, ATP5F1B, ZFYVE28, PCNA, CLEC11A, HEY2, GTF3C4, BRICD5, IRX3, EIF2S3B,
PLEKHH1, GRAP, BRD7, F8A3, CLPTM1L, TMEM256, EIF3J, ALG1, LNX1, CCDC112, OAZ3, OXCT1, RPS29, TM9SF1, PDXP, ZCCHC3, HNRNPUL2, TMEM54, CDIN1, TPGS1, TVP23B, TIMM23, IL17RA, FDPS, SURF2,
HEATR4, RPL24, EMC8, GDE1, SH3GLB2, SRD5A3, SLC25A43, GGA2, PURA, DPP4, DDX1, STKLD1, H4C8, DYNLT3, H2BC18, RPS7, MAPK14, PPP1R42, RP9, TMEM126A, KCMF1, THOC7, DHFR, FBH1, ATP5MK,
CECR2, FGF13, CT47A12, SNRPD2, GKAP1, OR7C2, COMMD6, FOXJ1, CEACAM19, CTRB1, ENAH, LCTL, ITPA, MMP11, TEKT4, VPREB3, ZCWPW2, TMEM191B, B4GALT5, TIPRL, JUND, PALS2, POP5, CT47A11, MTFP1,
COCH, FAM246C, SYCN, TCF15, RPL36, SOBP, RPP21, KRTAP10-8, MRAP, OGFRL1, TRIB1, ABHD17C, RAB40A, MEIOB, LANCL2, TRIM24, ZCCHC9, TTLL10, SNRNP70, RPS8, KRTAP10-1, TIMM23B, EOLA1, KHDRBS3, RPL37A,
TRIM33, CT47A9, PNMA6F, UTP3, SREK1IP1, NLK, GNG5B, PILRB, KRTAP12-2, ARL10, PNPLA5, SOX4, NUDT6, NDUFB4, RPL13A, TMEM11, RWDD1, CCT8, TMEM183BP, CT47B1, PRKCI, SULT1A4, ASPDH, H2AC8, JKAMP,
GULP1, P4HA1, CISD1, BRI3BP, NDUFA1, C2CD4C, WASHC3, E2F3, CHDH, PSMD7, RETREG2, MACROH2A1, GAS2L1, MRPL36, RNF5, NSUN4, UBE2R2, KHDC1, EIF2B5, CT47A2, SLC25A33, SSBP4, CITED4, ZSWIM9, FILIP1,
CENPW, GRB10, RWDD3, GAN, RPS23, PHIP, NAP1L1, RPL28, H4C12, ASMT, PKIG, MALSU1, DHTKD1, FOXP3, CHST11, NALF2, ARRB1, DYNLT4, CTDP1, MORC4, SSX4, RHOB, EIF5A, CDH22, DNAJC19,
PSMB8, TRADD, EMID1, BAZ1A, RPS13, HOMER1, KATNA1, NUDT4, KPNB1, RPL7, GGT3P, TYRO3, AMMECR1, RPL37AP8, RPLP2, DYNLL1, SYCE3, MARVELD2, SOD1, NDUFS4, KDM2B, CTSB, RPP40, CREM, PAFAH1B1,
RHD, BRMS1L, PLEKHA8P1, BPNT2, CD82, PAGR1, CTRB2, CRHBP, CGRRF1, MS4A4A, GRIN3B, HNRNPA1L3, ARHGAP5, SMARCA4, AHCYL1, RNF145, WBP2NL, H2BC5, OSM, GGT2P, GDF11, RNF39, DHFR2, ZDHHC20, PGM2,
RPL26L1, DMAC1, AKR1C3, PHF23, MAVS, UBE2Q1, NAA11, RBX1, TPT1P8, NAALADL1, YBX3, CCM2L, HNRNPA1, CD151, BHLHE22, AFG3L2, EIF5AL1, ZBTB44, PWWP3A, EIF3F, CD53, H3C13, CT47A7, MPV17L, NQO2,
MTX1, HBE1, TOPBP1, CFD, RSAD1, BHLHE23, HACD2, NEMF, H2BC13, AIRE, FKBP1B, SSX2B, ZMAT3, RPL36A, PDCL2, UQCRHL, GDF1, MRPS24, MOSMO, TCEAL8, TUSC1, TPBG, RXYLT1, LAPTM4B, AIMP1,
ZNRF3, H2AB3, COX7C, CDC25B, SSX2, SPRING1, TSLIG3B, SLC61A1, WASF3, GIP, FECH, SEC61B, CREB3, TAF10, APRT, LYG2, PGRMC2, STXBP6, TIMM10, TMEM65, PCP2, SF3B5, MED31, NAIF1, SEC61A2,
GATA6, TEX261, KLK10, COQ5, SYK, HECTD1, CT47A1, SLC35B1, MRPL1, MYO1C, KHDC1L, BASP1, NDUFB6, IKBIP, H2AB1, OR7C1, CLCN7, PURB, FYN, FLVCR1, CLEC2D, TRPT1, ARHGAP8, PITPNC1, ETV2,
AFDN, FKBP1A, RPL18, KRI1, RALBP1, PABPC1, ARL2BP, REP15, PSMB4, ATP5MF, DYNC2I1, DHRS11, MED7, THAP11, ADRA1D, UQCRH, GK5, ESRRB, MXRA7, CCDC174, SFT2D1, FOXA2, PGP, SLC35G6, MOV10L1,
POLR2K, IRS4, LSM5, PGAM4, FAM120A, KRTAP10-2, LATS2, TUBB4B, MORF4L1, CDC34, CT47A6, CCDC175, ZMYM3, RAB14, TERF2IP, SP5, MIF4GD, PPP1R9A, KRTAP10-9, FKBP1C, GNAI2, RPL22L1, SETD6, CXADR, TXNDC17,
MPST, SNRNP25, TMEM35B, CHCHD10, CT47A3, GJA1, TSR3, RIMBP3C, PGAM1, PNMA6E, TMEM258, DONSON, B3GAT2, ANG, SOX6, UBL5, SNRPF, GTF2F2, EIF3K, SLC17A5, BTBD3, OLIG1, GNG5, LRRCC1, NATD1,
CSTB, DGAT2, ZNF236, U2SURP, EEF1AKMT1, ATP11C, HDGFL1, HEBP2, PI4KA, SYPL1, CERS1, BIN1, PLBD1, MDP1, COX14, RBMS1, POLE4, CACNG6, SEPTIN3, CDC16, COX7B2, MARK2, LYRM2, PTH2, H4C13,
L1TD1, CCN5, PLEKHA1, RAP1A, ZC3H8, AKR1C2, MARK4, SAPCD2, SNRPD1, BICD2, MAGI1, SETSIP, CASK, ATXN2, CIAO2A, TMEM191C, GNG13, COPZ1, GFRA4, CDK8, RNF166, SELENOO, FUNDC2, MTHFS, DRAM1,
B3GNT9, MLLT10, SMIM10L1, KLHL42, ZBTB7A, RAB4A, RPP25, HSP90AA1, SMIM26, GEMIN8, CHMP4BP1, ERBB2, GABPB2, F8A1, TMEM106B, RNPEP, CT47A5, RALGAPA1, XIAP, POLR2H, DSE, TRAPPC2, CSNK2A3, PPAN-P2RY11, PPP2R5E,
NME2, CMC4, PIH1D2, MAPKAP1, MEX3D, MRPS28, RPS24, KCTD3, UCK2, PAPOLA, ESD, PIGP, KGD4, NFATC2IP, AKR7L, ME2, AFAP1L1, GMEB2, RPS12, CMC1, NOG, IFITM2, NANOGP8, PANX2, RARS2,
IER3, RUNDC1, WDR45, PBX3, IGFBP7, PDZD8, BIRC8, PPP1R2, PITX1, PCNX2, CREB3L4, CDR2, SWI5, RPL26, NTN5, PRMT5, ANKRD60, H4C2, EXOSC8, APIP, FOXC2, GPR4, GBA1, MARCKS, EIF2S3,
ST3GAL3, SUN2, AAMDC, FMR1, GALR3, EVA1B, MPND, MTRF1L, TSEN15, OTULIN, LYN, KPNA4, HNRNPLL, KRTAP10-6, PRKY, GLUD1, NUPR2, SSX5, TM4SF5, GJD3, MYCL, KLK4, TYW3, FBXO32, KRTAP10-4,
TATDN1, MAP1LC3B, USF2, SLC35G4, WWC1, LGALS2, CSNK2A1, PCBD2, PUS3, TLCD1, EOLA2, COQ3, ANKRD33B, LHFPL4, RPS11, AGAP1, ARMC10, KLF5, TM9SF3, MAP3K1, PTPN12, ATMIN, RPS18, VAV2, KRTAP10-5,
ARRDC4, HSP90AA4P, H2AB2, CCDC73, EBPL, SSX4B, S100A14, CRYBB1, RPL30, UAP1, MAP7D3, S100A1, SSX8P, PICK1, GOSR1, CDIPT, RPL18A, ALG1L2, AKR1C4, CREBL2, KCNMB4, MRPS18C, C1QTNF5, CCDC122, OGFOD3,
UNC119B, NSMAF, TUBA1A, SMDT1, ATP5MGL, NANOGP1, H3C15, MAP3K13, PPP1CC, ENY2, CSNK2B, SARAF, SSRP1, SPEF1, SNX12, DDRGK1, UQCR10, COPS9, DNALI1, SLC22A17, ATG10, TRIR, CLN6, DBF4, TVP23C,
MRPL17, RSPO4, CD74, RPRML, MARK1, KDM4C, MOGS, MT1X, SCRT2, KLHL34, LSM3, MRPL16, PLEKHA8, GLRX2, H4C5, MTCP1, MTHFD2L, H2AC4, DYNLL2, SWAP70, RPS10, DFFA, FIGNL2, CCDC178, LRFN4,
SYVN1, PHF21B, ZNF784, MBD2, SMIM45, ABHD1, ARPC5L, RBPMS, ERLEC1, RPS27A, SEPHS2, COX5A, TBCA, RENBP, APOO, ZNF830, LRRC37B, YDJC, SUCO, TIMM29, ASPNAT, GGTLC2, FGF18, TIMM8B, CTDNEP1,
SAP30L, MARVELD3, UBE2T, KIF24, DPH6, TMEM147, UBXN8, MAPK11, SSX1, FAF1, SLC7A4, AFTPH, RAB18, OXLD1, POU5F1B, NKAIN3, GGTLC1, MS4A4E, RIPK1, CAPNS1, FAM168B, SRP19, SULT1A1, ANXA11, JOSD2,
SPINT1, MYPOP, RIMBP3, ATG4D, RPL36AL, NTNG1, RAB5IF, LRRFIP1, CDYL, HOXC9, RPS20, SMYD2, SEC62, ROCK1, ARID1A, TLE1, TAP1, SUB1, TMEM120A, MRPL52, HOXB4, PCSK1N, CISD3, UQCC2, KCTD19,
ITIH6, AIP, H2AZ2, SAV1, RAP2A, XKRX, RAB15, LAMP1, IMPA2, RSBN1L, BRWD3, EIF4EBP2, MPRIP, BCL6, GGT1, SPPL2A, AKR7A2, PPAN, CRYAA, REEP3, SLC25A15, H4C4, PDE8A, SP6, SHISA8,
RPL5, PLPP1, H4C3, MAP3K10, IL10RB, ANO8, CHCHD1, RBFA, SNX24, CKS2, CBX7, CHML, GOLPH3, RPS21, TMEM140, LYSET, CLDN9, SNX32, PIP4P1, RBIS, IFITM3, LARGE2, SLC44A1, LARP6, IPMK,
CACHD1, PHF14, HOOK3, DYNLT1, MRPL15, NR2F6, URI1, QTGAL, ZNF516, BCL2L2, SHISAL1, NME1-NME2, RGS10, TRMT1L, RCOR1, NCBP1, RPL23, SOWAHD, H1-10, SAT2, CABLES1, BRD10, COP1, FNTA, SEC11C,
NT5DC1, ZC3H11B, DUSP9, NRBP2, RPL14, FRAT2, MRPS27, LPO, PEA15, DNAJC9, MRPS10, RPL21, DNAAF4, TRIM56, SULT1A2, ADAMTS10, NIFK, CFDP1, UBE2S, RBPMS2, FBXO9, ANKRD11, FGGY, LIM2, STT3B,
BRCC3, RBM15B, SLC37A4, CPEB3, PNCK, CT47A4, SMYD3, AVP, RNF31, NMNAT3, SOX18, KLHDC7B, TSSK2, AKAP17BP, SSTR4, BOP1, ALOX5, NAPG, LSP1, ABHD12, SSX7, EPRS1, FOXI3, BTBD6, GLUD2,
CCDC188, RIC8B, GGTLC3, WTAP, TAF1D, ABHD17A, ZNF740, ATP8B1, TRIM65, TMEM60, TMEM238, IRF2BP1, MT2A, SOX2, PDCD7, TMEM164, DUT, SLC35E4, AKAP12, KIN, ZDHHC16, RPS19, PAFAH1B3, NKX2-4, IGFLR1,
AKR7A3, SPTSSA, EGFLAM, SMIM10, TET1, SMAP1, RHOQ, LKAAEAR1, MIS18A, AK6, PRP4K, NOL7, KCNQ2, MRPL13, MAPKAPK3, RHOV, RPL39, CYTH3, CPSF4, AVPR2, GPR174, NEK7, RMI2, RAB12, S100A10,
MBNL3, IL17D, PPP2R5A, H2AC7, SYTL5, RPAIN, PARD3, FOXM1, FA2H, MAP1LC3B2, MCMDC2, CD209, KRTAP10-3, CT47C1, TXNL4A, ABHD16B, MGST3, LSM6, ORMDL1, PNRC1, DNAJC21, TVP23C-CDRT4, RAB40AL, PIGBOS1, UBE2D2,
IGLL1, PDS5A, PPP1R2B, CTXN1, HOMER3, DNAJC25-GNG10, CHRNA5, DTNBP1, WEE1, WDR82, DUSP15, CLDND2, SET, CLDN11, CHRNB3, TMA16, REC8, TCTA, PRDM14, KLHDC2, SLC35G3, TMEM259, FABP5P3, RAB40B, EEF1E1,
VPREB1, VHL, TF, KRTAP10-11, SUV39H1, NDUFB8, NANOG, CYREN, MLEC, KIF16B, DNAJC25, ZCRB1, KTI12, RPL8, CATSPERH, DGKH, PPP1R2P1, RRAS2, KLHDC10, RAD23B, LSM7, ZNF385C, KMT5C, PABPC3, FABP5,
FAM246B, HRH3, DRC2, MFRP, GALNT6, TIAL1, RPL19, UBE2V2, POU5F1, H4C15, IGLL5, TENM3, REX1BD, KRTAP12-3, GNA11, TTF1, AP3D1, JMY, UFC1, CTSH, RAB4B, PABPN1, SEC24D, IER5, ETNPPL,
CSK, NHSL2, TESC, ADIPOR1, CT47A8, SBK2, SRMS, HNRNPA1L2, TRMO, ATP5MG, SMIM13, HMOX2, NSA2, DNAJB7, NDUFA12, MYCLP1, IFT74, LRRC37A3, TOMM20L, TMEM183A, FIGN, PKD2L2, KRTAP10-10, RPS2, SSX6P,
ISY1-RAB43, GLRX5, APOE, ZNF579, TUBB2B, F8A2, ALG5, SLC37A3, RNF225, RIMBP3B, TECPR1, CTAG1B, FZD8, NDUFB2, RPS16, MYO19, SPTLC2, LMO2, PTGDR2, ANKRD26, PCBP1, TMEM129, HNRNPD, NRTN, KCTD17,
TDP2, GAREM1, ZC3H11A, AKR1C1, KRTAP10-12, SELENOT, ERAS, TMEM203
